FAT4 (Homo sapiens): relations recorded in curated interaction databases

FAT4 interacts with ADAMTS13 (BioGRID) [PMID 33961781]; AP2B1 (IntAct) [PMID 35044719]; ARL14 (BioGRID) [PMID 35844135]; ATXN1 (IntAct/BioGRID/HPRD) [PMID 16713569]; B4GALT2 (BioGRID) [PMID 33961781]; C2CD4B (BioGRID) [PMID 33961781]; CARD16 (BioGRID) [PMID 33961781]; CC2D1B (BioGRID) [PMID 33961781]; CCL19 (BioGRID) [PMID 33961781]; CD160 (BioGRID) [PMID 33961781]; CDC42 (BioGRID) [PMID 31871319]; CEACAM21 (IntAct/BioGRID) [PMID 26186194, 28514442, 33961781]; CEACAM8 (BioGRID) [PMID 33961781]; CLU (IntAct/BioGRID) [PMID 28514442, 33961781]; CMA1 (BioGRID) [PMID 33961781]; CSTL1 (BioGRID) [PMID 33961781]; CX3CL1 (BioGRID) [PMID 33961781]; DCANP1 (BioGRID) [PMID 33961781]; DCDC1 (BioGRID) [PMID 33961781]; DCDC2B (IntAct/BioGRID) [PMID 28514442, 33961781]; DDX39A (IntAct/BioGRID) [PMID 26186194, 28514442]; DKKL1 (IntAct/BioGRID) [PMID 28514442, 33961781]; DNA2 (IntAct/BioGRID) [PMID 28514442, 33961781]; DTX4 (BioGRID) [PMID 33961781]; ENO1 (BioGRID) [PMID 22658674].
FAT4 interacts with FBXO45 (BioGRID) [PMID 33961781]; H1-2 (IntAct/BioGRID) [PMID 30021884]; HYOU1 (BioGRID) [PMID 33961781]; IFNE (IntAct/BioGRID) [PMID 28514442, 33961781]; LGALS1 (BioGRID) [PMID 33961781]; LINC01588 (BioGRID) [PMID 33961781]; LIX1L (BioGRID) [PMID 33961781]; LLCFC1 (BioGRID) [PMID 33961781]; NEK4 (IntAct/BioGRID) [PMID 25798074]; NPPB (BioGRID) [PMID 33961781]; NR3C1 (BioGRID) [PMID 31182584]; NUP210P1 (BioGRID) [PMID 33961781]; NXF1 (BioGRID) [PMID 22658674]; NXPH2 (IntAct/BioGRID) [PMID 26186194, 28514442, 33961781]; PCDHGB1 (IntAct/BioGRID) [PMID 28514442, 33961781]; PDGFB (IntAct/BioGRID) [PMID 28514442]; PPIAL4G (IntAct/BioGRID) [PMID 28514442, 33961781]; PRSS37 (IntAct/BioGRID) [PMID 28514442]; PSG8 (IntAct/BioGRID) [PMID 28514442, 33961781]; RAC3 (BioGRID) [PMID 31871319]; RHOA (BioGRID) [PMID 31871319]; RHOB (BioGRID) [PMID 31871319]; RHOC (BioGRID) [PMID 31871319]; RHOF (BioGRID) [PMID 31871319]; RNF123 (BioGRID) [PMID 29676528].
FAT4 interacts with RPL23 (BioGRID) [PMID 33961781]; RPL28 (IntAct/BioGRID) [PMID 28514442]; RPS14P3 (BioGRID) [PMID 33961781]; RPS15A (BioGRID) [PMID 33961781]; RRM2 (IntAct/BioGRID) [PMID 26186194, 28514442, 33961781]; RYK (BioGRID) [PMID 21875946, 33961781]; SHMT2 (BioGRID) [PMID 22658674]; SIRT6 (IntAct/BioGRID) [PMID 28514442]; SOCS1 (BioGRID) [PMID 33961781]; SPSB4 (BioGRID) [PMID 33961781]; TAFA5 (BioGRID) [PMID 33961781]; TCF15 (BioGRID) [PMID 33961781]; TGOLN2 (BioGRID) [PMID 35696571]; TNKS2 (IntAct) [PMID 22153077]; UCN3 (BioGRID) [PMID 33961781]; USP51 (BioGRID) [PMID 31217854]; VIRMA (BioGRID) [PMID 29507755]; XAGE1A (IntAct/BioGRID) [PMID 28514442]; XAGE1B (IntAct/BioGRID) [PMID 28514442]; XCL1 (IntAct/BioGRID) [PMID 28514442, 33961781]; ZBBX (IntAct/BioGRID) [PMID 28514442, 33961781].